# homeostasis, dataset: 3q8v1

Organism: Homo sapiens
Source: Enrichr library Enrichr Users Contributed Lists 2020
Set type: gene lists contributed by users
Resource: https://maayanlab.cloud/Enrichr

Genes (82):
- A1CF (APOBEC1 complementation factor)
- ABCG1 (ATP binding cassette subfamily G member 1)
- ACTR1B (actin related protein 1B)
- AGPAT5 (1-acylglycerol-3-phosphate O-acyltransferase 5)
- AGTRAP (angiotensin II receptor associated protein)
- ALPG (alkaline phosphatase, germ cell)
- ALPI (alkaline phosphatase, intestinal)
- ALPP (alkaline phosphatase, placental)
- ANKRD13C (ankyrin repeat domain 13C)
- ANKRD54 (ankyrin repeat domain 54)
- APOH (apolipoprotein H)
- AQP4 (aquaporin 4)
- ARV1 (ARV1 fatty acid homeostasis modulator)
- ASPM (assembly factor for spindle microtubules)
- CCDC175 (coiled-coil domain containing 175)
- CCDC66 (coiled-coil domain containing 66)
- CFAP52 (cilia and flagella associated protein 52)
- CORO2B (coronin 2B)
- CPN2 (carboxypeptidase N subunit 2)
- CUTA (cutA divalent cation tolerance homolog)
- DBH (dopamine beta-hydroxylase)
- DEFB125 (defensin beta 125)
- DNAJA2 (DnaJ heat shock protein family (Hsp40) member A2)
- DNPH1 (2'-deoxynucleoside 5'-phosphate N-hydrolase 1)
- DPP9 (dipeptidyl peptidase 9)
- DPYSL3 (dihydropyrimidinase like 3)
- ENTPD5 (ectonucleoside triphosphate diphosphohydrolase 5)
- FARSB (phenylalanyl-tRNA synthetase subunit beta)
- GPI (glucose-6-phosphate isomerase)
- HDAC10 (histone deacetylase 10)
- HINFP (histone H4 transcription factor)
- IL11RA (interleukin 11 receptor subunit alpha)
- ISX (intestine specific homeobox)
- ITIH2 (inter-alpha-trypsin inhibitor heavy chain 2)
- KLHL38 (kelch like family member 38)
- LIF (LIF interleukin 6 family cytokine)
- LRRTM3 (leucine rich repeat transmembrane neuronal 3)
- LRTOMT (leucine rich transmembrane and O-methyltransferase domain containing)
- MGA (MAX dimerization protein MGA)
- MKNK1 (MAPK interacting serine/threonine kinase 1)
- MLLT10 (MLLT10 histone lysine methyltransferase DOT1L cofactor)
- NAALAD2 (N-acetylated alpha-linked acidic dipeptidase 2)
- NIP7 (nucleolar pre-rRNA processing protein NIP7)
- NIPSNAP3A (nipsnap homolog 3A)
- NIPSNAP3B (nipsnap homolog 3B)
- OSTF1 (osteoclast stimulating factor 1)
- PCYOX1 (prenylcysteine oxidase 1)
- PGGT1B (protein geranylgeranyltransferase type I subunit beta)
- PIK3R2 (phosphoinositide-3-kinase regulatory subunit 2)
- PKP4 (plakophilin 4)
- POLR2B (RNA polymerase II subunit B)
- PPIL6 (peptidylprolyl isomerase like 6)
- PPM1A (protein phosphatase, Mg2+/Mn2+ dependent 1A)
- RAB28 (RAB28, member RAS oncogene family)
- RRAGB (Ras related GTP binding B)
- SAP18 (Sin3A associated protein 18)
- SAXO6 (stabilizer of axonemal microtubules 6)
- SDHB (succinate dehydrogenase complex iron sulfur subunit B)
- SERP2 (stress associated endoplasmic reticulum protein family member 2)
- SFMBT2 (Scm like with four mbt domains 2)
- SH2B1 (SH2B adaptor protein 1)
- SLC9A3 (solute carrier family 9 member A3)
- SNX17 (sorting nexin 17)
- SON (SON DNA and RNA binding protein)
- SPAG16 (sperm associated antigen 16)
- SPATA20 (spermatogenesis associated 20)
- SRM (spermidine synthase)
- SRPK2 (SRSF protein kinase 2)
- SYNPR (synaptoporin)
- TEAD4 (TEA domain transcription factor 4)
- TIE1 (tyrosine kinase with immunoglobulin like and EGF like domains 1)
- TIGD2 (tigger transposable element derived 2)
- TMC2 (transmembrane channel like 2)
- TOMT (transmembrane O-methyltransferase)
- TSEN15 (tRNA splicing endonuclease subunit 15)
- TTC9B (tetratricopeptide repeat domain 9B)
- VMAC (vimentin type intermediate filament associated coiled-coil protein)
- XAF1 (XIAP associated factor 1)
- XKRX (XK related X-linked)
- ZAN (zonadhesin)
- ZBTB18 (zinc finger and BTB domain containing 18)
- ZNF174 (zinc finger protein 174)
